# Hypertrophy (MPATH:159)

Organism: Mus musculus
Source: Enrichr library KOMP2 Mouse Phenotypes 2022
Set type: genes associated with a phenotype
Resource: https://www.mousephenotype.org/

Genes (11):
- Ascc2 (activating signal cointegrator 1 complex subunit 2)
- Slc23a3 (solute carrier family 23 (nucleobase transporters), member 3)
- Ccdc77 (coiled-coil domain containing 77)
- Nos1ap (nitric oxide synthase 1 (neuronal) adaptor protein)
- Dnmbp (dynamin binding protein)
- Baz2a (bromodomain adjacent to zinc finger domain, 2A)
- Gnpda1 (glucosamine-6-phosphate deaminase 1)
- Arl4d (ADP-ribosylation factor-like 4D)
- Ndufs3 (NADH:ubiquinone oxidoreductase core subunit S3)
- Cox19 (cytochrome c oxidase assembly protein 19)
- Lepr (leptin receptor)
